# gamma-glutamyl-peptidase activity

Organism: Gallus gallus
Source: Gene Ontology annotations
Aspect: molecular function
Evidence codes: IBA biological aspect of ancestor; IEA electronic annotation

Catalysis of the cleavage of a gamma-linked glutamate bond.

Genes annotated directly (1):
- GGH (gamma-glutamyl hydrolase): enables, IEA; IBA

Identifier: GO:0034722
Parent terms: is a cysteine-type peptidase activity; is a omega peptidase activity
